Organism: Homo sapiens
Source: Harmonizome dataset DisGeNET Gene-Phenotype Associations
Set type: phenotype
Association: gene-phenotype associations curated from genetic association studies
Measurement: genetic association by data aggregation from genome-wide association and other genetic association studies

Genes (127):
AP5Z1 ATXN2 ABCB7 PMPCA CLIP2 SYNE1 STUB1 GTPBP2 PLP1 ERMARD WDR81 CACNA2D2 CCDC88C UCHL1 PPP2R2B FA2H SCN8A TGM6 POLR3A ADGRG1 VLDLR ATXN7 BRAT1 ATN1 KIF1C
PIEZO2 CAV1 NDUFAF2 ATP1A3 SLC9A1 FXN RPL27A ATG5 B4GALNT1 EBF3 LAGE3 IFRD1 GTF2IRD1 OPA1 MSTO1 LIMK1 ERCC8 TCTN2 TTC19 DARS2 ATXN1 SNX14 SQSTM1 MRE11 NGLY1
MAG PTRH2 CTDP1 ACOX2 MARS2 GJC2 NOP56 PRNP PDYN PEX2 CACNA1G TMEM106B PLD3 JMJD8 GTF2I TTPA CRAT ANO10 PNPLA8 COQ8A TOP3A PUM1 CAMTA1 RFC1 TBP
XRCC4 GRID2 REPS1 ITPR1 GPAA1 IRF2BPL PRICKLE1 DEGS1 PIK3R5 POLR3B PEX16 OPHN1 ELN AFG3L2 COA7 LNPK SLC25A46 ATXN10 YME1L1 BAZ1B KIF1A GRM1 SACS KCNC1 TIMMDC1
SCN2A SPART GJB1 WARS2 XRCC1 FMR1 HIBCH RARS1 NEU1 TPP1 ABHD12 SFXN4 NFASC RFC2 VWA3B PMPCB PLA2G6 PRKCG MYORG TBL2 CWF19L1 SETX ATP6AP2 SPTBN2 TECPR2
ADPRS SAMD9L

Set: Cerebellar Dysmetria
Link: https://www.disgenet.org/browser/0/1/0/C0234162
